Organism: Caenorhabditis elegans
Source: WormBase phenotype annotations

Genes whose perturbation gives this phenotype (10):
- him-6 (RecQ-like DNA helicase blm-1): (allele) WBPaper00028759
- hus-1 (Checkpoint protein): (allele) WBPaper00005597
- mrt-2 (Cell cycle checkpoint protein RAD1 homolog mrt-2): (allele) WBPaper00003886
- rfs-1 (RAD51-like protein 1): (allele) WBPaper00031859
- set-2 (Histone-lysine N-methyltransferase set-2): (allele) WBPaper00038363
- set-24 (SPK domain-containing protein): (allele) WBPaper00055015
- simr-1 (Protein simr-1): (allele) WBPaper00059605
- tebp-2 (SPK domain-containing protein): (allele) WBPaper00061407
- trt-1 (Telomerase reverse transcriptase): (allele) WBPaper00028759
- wdr-5.1 (WD repeat-containing protein wdr-5.1): (allele) WBPaper00032309

Phenotype: germline mortal
Progressive decrease in brood size culminating, over generations, in the loss of reproductive ability and thus becoming effectively sterile.
Identifier: WBPhenotype:0000966
Parent terms: is a germ cell physiology variant
